Organism: Homo sapiens
Source: Harmonizome dataset COSMIC Cell Line Gene Mutation Profiles
Set type: cell line
Association: gene-cell line associations by mutation of gene in cell line
Measurement: gene mutation by data aggregation

Genes (448):
A2M, AADAT, ABCA13, ABCA3, ABCG8, ABI3BP, ACOT11, ACTR3B, ADAM19, ADAM21, ADAMTSL2, AFAP1L1, AHNAK, ALPK3, AMHR2, ANKRD13A, ANKRD30A, ANKRD55, APOB, ARHGAP20, ASXL3, ATAT1, ATG9A, ATP1A1, ATP7B,
ATP8A1, ATXN2, BAIAP2L1, BANK1, BBS9, BCL9, BIN1, BPIFA1, BRAF, CA1, CACNA1D, CAMKV, CAPN13, CAPN5, CAPZA3, CBX4, CCDC175, CCDC60, CCDC62, CCT5, CCT6B, CD177, CDC14A, CDCP1, CDH2,
CDH4, CDK17, CDK18, CDKN2A, CDX4, CELA2A, CENPE, CEP192, CEP350, CFAP43, CHD4, CHRNB4, CILP, CILP2, CLYBL, CMYA5, CNOT10, CNTRL, COL18A1, COL22A1, COL4A3, COL6A3, COL9A3, CORO1B, CPB2,
CPNE4, CPZ, CREBBP, CRHBP, CRHR1, CRIP3, CRYAA, CSNK1G2, CUEDC2, CYP4F2, D2HGDH, DCAF15, DDI2, DDX12P, DHX29, DNAH10, DNAJC2, DNMBP, DOCK5, DRG2, DYRK4, ECM2, EEF1AKMT3, EEF2K, EGFLAM,
EGR3, EGR4, EIF2B3, EIPR1, ELL3, ENOX1, EPB41L4A, EPHA8, EPPK1, EPX, ERBB4, ERC2, ESD, EVC2, FAM170B, FAM47C, FAM50B, FAM91A1, FASN, FBN1, FGA, FGD4, FLG, FLNB, FMN2,
FOXJ3, GABRA4, GALNT17, GARIN3, GBP6, GDF5, GDF5-AS1, GJB4, GLRA2, GM2A, GNL3L, GOLGB1, GPR137C, GPR141, GRAMD2B, GRXCR1, GSDMB, GTF3A, GTPBP1, GUCY2D, H2AC14, H2BC9, HACD3, HBG2, HDAC8,
HIVEP3, HJURP, HK2, HSD17B11, HSPA4L, HSPG2, HYAL3, HYDIN, IFITM10, IFT43, IFT70B, IGSF10, IKZF2, IL10, IL4R, IL7R, IMPG1, IQGAP3, IQSEC3, IRS1, ITGB4, ITIH5, ITPR2, KANK4, KBTBD6,
KCNJ12, KCNMA1, KCNMB3, KDM3B, KIAA1671, KIF16B, KIT, KLC3, KLF11, KLHL23, KLHL25, KMT2C, KRT31, KRTAP21-1, KRTAP4-12, L3MBTL4, LARP6, LCE1E, LCMT2, LDLR, LIMK2, LMNB2, LPIN1, LRRC37A3, LRRC8A,
LRRTM4, LRTM2, LXN, MAK, MAP3K14, MAP3K19, MAP4K1, MAPK7, MARCHF10, MB, MBP, MCM2, MDH1B, MELTF, MET, MMP15, MMP17, MPHOSPH9, MPND, MPP3, MS4A8, MSC, MTCL2, MTR, MUC16,
MUC5AC, MUC5B, MYO16, MYO18A, MYO1B, MYO3A, MYO7A, MYOM2, NAGK, NAGPA, NCOA5, NDST1, NEB, NEBL, NECAB3, NELL2, NEURL1B, NLRP4, NLRP7, NMS, NOL4, NOS2, NOTCH3, NRCAM, NRXN1,
NRXN3, NTRK1, NUMA1, OAZ3, OLIG2, OR10A2, OR1N1, OR2M2, OR4Q3, OR5AR1, OR5K2, OR5T1, OR6C75, OR7D4, OTUD4P1, OVCH1, PALB2, PAPPA2, PARL, PCDH10, PCDHA1, PCDHB10, PCDHB13, PCDHG@, PCDHGA12,
PCDHGA2, PCDHGA3, PCSK1, PDAP1, PDE11A, PDE4DIP, PEG3, PGBD1, PIGX, PIK3CA, PIWIL2, PKD1L1, PKHD1L1, PLD3, PLEKHH1, PLOD3, PLPP4, POLQ, POTEC, PPHLN1, PPP2R5C, PRAG1, PRDM16, PRKAA1, PRKAA2,
PRKN, PRSS1, PRUNE2, PSD2, PSG9, PTPRF, PTPRM, PXDNL, PYGM, PYHIN1, RAB11FIP2, RAB11FIP5, RAB23, RASA2, RASSF9, RBM42, RBPJL, RC3H1, RELN, RGL1, RHBDD1, RIF1, RIMS4, RNF13, RNF157,
RNF168, RNF17, RNF216, RNF222, ROBO1, RPLP1, RPS14, RRBP1, RTL3, RYR3, SAMD3, SCAMP3, SCLY, SCN4A, SEMA4D, SENP1, SENP7, SEPTIN7, SET, SGCE, SH3BP2, SH3RF1, SHC1, SIGLEC6, SLAIN2,
SLC16A6, SLC16A7, SLC20A2, SLC28A2, SLC36A4, SLC40A1, SLC41A3, SLC49A4, SLC4A1, SLC5A8, SLC67A2, SLIT2, SNTG1, SNX13, SPATA13, SPINT2, SPOP, SPSB4, SPTA1, SRBD1, SSC5D, STK10, STRA6, STRN, STX17,
STXBP5L, SVIL, SYCP1, SYNC, SYNE1, SYTL2, TADA3, TAT, TBCD, TBX4, TCERG1, TCP1, TESPA1, TGM4, TGS1, THOC5, TMCC2, TMEM181, TMEM200C, TMPRSS4, TNK2, TNS3, TOGARAM2, TOMM6, TOPBP1,
TP53, TRIAP1, TRIM10, TRPC6, TRPV5, TSSK1B, TTC3, TTLL5, UBE2O, UBLCP1, USP30, VANGL2, VCAN, VCF2, WDR41, WDR90, WNK2, XIRP2, XKR6, XPO4, XYLT2, ZACN, ZBTB16, ZBTB43, ZC3H7A,
ZC3HC1, ZDHHC6, ZIM2, ZNF17, ZNF215, ZNF253, ZNF274, ZNF346, ZNF385A, ZNF451, ZNF470, ZNF492, ZNF525, ZNF585A, ZNF607, ZNF683, ZNF804B, ZNF91, ZNFX1, ZSCAN2, ZSCAN5C, ZW10, ZZEF1

Set: NCI-H508
disease: colorectal adenocarcinoma (Cell Line Ontology, CLO_0008091)
